Organism: Saccharomyces cerevisiae S288C
Source: Alliance of Genome Resources disease annotations
Evidence codes: IEA electronic annotation

Associated genes (1):
- EDC3 (Edc3p): implicated via orthology, IEA based on EDC3 (Hsa)

Disease: autosomal recessive intellectual developmental disorder 50
An autosomal recessive intellectual developmental disorder that has material basis in homozygous mutation in the EDC3 gene on chromosome 15q24.
Identifier: DOID:0081213
Synonyms: EDC3-RELATED CONDITION; INTELLECTUAL DISABILITY, AUTOSOMAL RECESSIVE 50; Mental Retardation, Autosomal Recessive 50; MRT50
Parent terms: is a autosomal recessive intellectual developmental disorder
